Structure: epithelium of rest of paramesonephric duct of female
Species: Mus musculus
Database: Alliance of Genome Resources curated wild-type expression
Identifier: EMAPA:28957
Parent terms: is a female reproductive system epithelium; part of paramesonephric duct of female, rest of
Aspect: anatomical structure

Genes expressed here (21):
- Bambi (BMP and activin membrane-bound inhibitor): (TS23, RNA in situ)
- Dnmt1 (DNA methyltransferase 1): (TS22, RNA in situ); (TS23, RNA in situ)
- Dnmt3b (DNA methyltransferase 3B): (TS23, RNA in situ); (TS22, RNA in situ)
- Elf3 (E74-like factor 3): (TS23, RNA in situ)
- Gja1 (gap junction protein, alpha 1): (TS21, RNA in situ)
- Kcnab1 (potassium voltage-gated channel, shaker-related subfamily, beta member 1): (TS21, RNA in situ)
- Kdm1a (lysine (K)-specific demethylase 1A): (TS23, RNA in situ); (TS22, RNA in situ)
- Kif5c (kinesin family member 5C): (TS21, RNA in situ)
- Lhx1 (LIM homeobox protein 1): (TS21, RNA in situ)
- Mbd2 (methyl-CpG binding domain protein 2): (TS23, RNA in situ); (TS22, RNA in situ)
- Meis1 (Meis homeobox 1): (TS23, RNA in situ)
- Nfib (nuclear factor I/B): (TS23, RNA in situ)
- Nphp1 (nephronophthisis 1 (juvenile) homolog (human)): (TS21, RNA in situ)
- Npy (neuropeptide Y): (TS21, RNA in situ)
- Slc27a2 (solute carrier family 27 (fatty acid transporter), member 2): (TS21, RNA in situ)
- Slc3a1 (solute carrier family 3, member 1): (TS21, RNA in situ)
- Tcf7 (transcription factor 7, T cell specific): (TS23, RNA in situ)
- Tgfbi (transforming growth factor, beta induced): (TS21, RNA in situ)
- Tgm5 (transglutaminase 5): (TS21, RNA in situ)
- Usf1 (upstream transcription factor 1): (TS23, RNA in situ)
- Wnt7a (WNT family member 7A): (TS21, RNA in situ)
